# Enlarged thorax

Organism: Homo sapiens
Source: Human Phenotype Ontology gene annotations

Genes with this phenotype in their diseases (30):
- FBN1 (fibrillin 1): Neonatal Marfan syndrome (ORPHA:284979, very frequent)
- GATA4 (GATA binding protein 4): 8p23.1 microdeletion syndrome (ORPHA:251071, frequent)
- SPRED2 (sprouty related EVH1 domain containing 2): Noonan syndrome (ORPHA:648, very frequent)
- OBSL1 (obscurin like cytoskeletal adaptor 1): 3M syndrome (ORPHA:2616, frequent)
- MAPK1 (mitogen-activated protein kinase 1): Noonan syndrome 13 (OMIM:619087, 1/7)
- MAP2K2 (mitogen-activated protein kinase kinase 2): cardiofaciocutaneous syndrome 1 (OMIM:115150, 2/2)
- LZTR1 (leucine zipper like post translational regulator 1): Noonan syndrome (ORPHA:648, very frequent)
- SOS1 (SOS Ras/Rac guanine nucleotide exchange factor 1): Noonan syndrome (ORPHA:648, very frequent)
- CCDC8 (coiled-coil domain containing 8 subunit of 3M complex): 3M syndrome (ORPHA:2616, frequent)
- RIT1 (Ras like without CAAX 1): Noonan syndrome (ORPHA:648, very frequent)
- RASA2 (RAS p21 protein activator 2): Noonan syndrome (ORPHA:648, very frequent)
- PTPN11 (protein tyrosine phosphatase non-receptor type 11): Noonan syndrome (ORPHA:648, very frequent)
- GUSB (glucuronidase beta): Mucopolysaccharidosis type 7 (ORPHA:584, occasional)
- MAP2K1 (mitogen-activated protein kinase kinase 1): cardiofaciocutaneous syndrome 1 (OMIM:115150, 2/2)
- BMP1 (bone morphogenetic protein 1): osteogenesis imperfecta type 13 (OMIM:614856, 1/2)
- RAF1 (Raf-1 proto-oncogene, serine/threonine kinase): Noonan syndrome (ORPHA:648, very frequent)
- REL (REL proto-oncogene, NF-kB subunit): 2p15p16.1 microdeletion syndrome (ORPHA:261349, occasional)
- KRAS (KRas proto-oncogene, GTPase): cardiofaciocutaneous syndrome 1 (OMIM:115150, 2/2); Noonan syndrome (ORPHA:648, very frequent)
- SOS2 (SOS Ras/Rho guanine nucleotide exchange factor 2): Noonan syndrome (ORPHA:648, very frequent)
- CBL (Cbl proto-oncogene): Noonan syndrome (ORPHA:648, very frequent)
- MRAS (muscle RAS oncogene homolog): Noonan syndrome (ORPHA:648, very frequent)
- NRAS (NRAS proto-oncogene, GTPase): Noonan syndrome (ORPHA:648, very frequent)
- BMPER (BMP binding endothelial regulator): Diaphanospondylodysostosis (ORPHA:66637, very frequent)
- RRAS2 (RAS related 2): Noonan syndrome (ORPHA:648, very frequent)
- BRAF (B-Raf proto-oncogene, serine/threonine kinase): cardiofaciocutaneous syndrome 1 (OMIM:115150, 2/2); Noonan syndrome (ORPHA:648, very frequent)
- RRAS (RAS related): Noonan syndrome (ORPHA:648, very frequent)
- GPKOW (G-patch domain and KOW motifs): Lethal intrauterine growth restriction-cortical malformation-congenital contractures syndrome (ORPHA:2570, frequent)
- CUL7 (cullin 7): 3M syndrome (ORPHA:2616, frequent)
- XPO1 (exportin 1): 2p15p16.1 microdeletion syndrome (ORPHA:261349, occasional)
- BCL11A (BCL11 transcription factor A): 2p15p16.1 microdeletion syndrome (ORPHA:261349, occasional)

Further genes annotated to more specific terms (40):
XYLT2 IDH1 LBR COL13A1 VPS33A PRKACB ACAN ACP5 PCGF2 PRKACA KDELR2 TRPV4 SRCAP NAA10 COL2A1 LMNA RAB5IF TBX5 DYM TNFRSF11B ZMPSTE24 WNT7A AHDC1 HRAS KAT6A
POP1 RAB33B FUCA1 CHST3 LRP5 BCOR TRAPPC2 EIF2AK3 CILK1 WNT4 TRIP11 MYH3 RMRP P3H1 INTU

Identifier: HP:0100625
Synonyms: Wide rib cage; Wide thorax
Parent terms: is a Abnormal rib cage morphology
Child terms with annotated genes: Shield chest (19); Barrel-shaped chest (23); Increased anterioposterior diameter of thorax (2); Long thorax (8)
